Organism: Mus musculus
Source: Enrichr library Allen Brain Atlas
Set type: genes expressed above or below the brain average in a brain structure
Resource: http://www.brain-map.org/

Up-regulated or higher (301):
A2m, Ablim1, Acot2, Acsbg1, Adra2c, Aff1, Ahr, Alpk2, Als2, Ankrd53, Dao, Appl2, Arap1, Arhgap28, Arhgap31, Arhgap33, Arhgap5, Asph, Astn2, Atn1, Atp2a3, Atp2b3, Atxn7l1, B3galnt2, B3gnt5,
Bcar1, Bhlha9, Btg1, C15ORF27, C1ORF21, C3ORF58, Cadm3, Calb2, Card6, Casq2, Cbln1, Cbln3, Ccdc125, Cd300a, Cdc42ep4, Cdh15, Cep295nl, Cep72, Cep76, Cercam, Chd7, Cherp, Chml, Chn2, Chrna1,
Chst8, Clec16a, Cnksr3, Cnr1, Col18a1, Coro2b, Cpsf4l, Creg1, Crtam, Crx, Cyth3, Dgkd, Dnajc3, Dnm3, Dpf3, Dusp10, Dusp5, Dvl2, Efhb, Elovl4, En2, Erc1, Evx2, Exph5, Fabp2,
Fam107a, Fam107b, Fam117a, Far2, Fem1c, Fgf7, Fmod, Foxa2, Foxp4, Frs2, Gabra6, Galnt13, Gdf10, Gipc2, Git2, Gja5, Gldn, Gng13, Gpr33, Gpr63, Gprc5c, Grid2, Grin2c, Grm4, H4c16,
Hacd1, Hbegf, Hepacam, Hes3, Hipk2, Hk2, Homer3, Hopx, Hsd11b1, Htr1b, Hunk, Dap, Icmt, Iglon5, Il16, Impdh1, Inpp5e, Itpripl2, Kank2, Kcnc1, Kcnip1, Kcnk1, Kcnk10, Kcnt1, KIAA0247,
KIAA1377, Kit, Kitl, Lcat, Lgi4, Lgr4, Lhpp, Lhx1, Lin7a, LOC100507656, Ly6d, Man2a2, Max, Metrn, Mlph, Mmp24, Mmp25, Mmp27, Mpeg1, Mpp7, Mpzl1, Mtus1, Mybpc3, Naa30, Nat8b-ps,
Nbr1, Nek2, Neurod1, Nfia, Nobox, Ntn1, Nwd1, Odf2, Opn3, Or51b6, Or51e1, Osbp2, Otog, Paqr6, Pask, Pax3, Pax6, Pcbp4, Pcdhga2, Pcdhga8, Pcdhgc3, Pcgf2, Pcp2, Pcsk6, Pde5a,
Pelp1, Pepd, Pfas, Phactr4, Phc2, Pi16, Pim1, Pitpnm1, Piwil4, Pkp3, Pla2g2f, Plekhg6, Plekho2, Plxdc1, Pmm2, Pogk, Polr3gl, Polr3k, Pou4f2, Pou5f1, Ppp6r2, Prag1, Prdm16, Prex2, Prkg1,
Prss57, Prune2, Psd2, Pspc1, Ptch1, Ptpn22, Ptprm, Ptprr, Ptprz1, Pycr1, Rab43, Rasal3, Rbm39, Rdh11, Reln, Rfx4, Rgl3, Rims2, Rnf19b, Rnf43, Rora, Rps6ka1, Rtel1, Rundc3b, Sebox,
Selenom, Selenon, Serpinb9, Ski, Slc16a11, Slc1a6, Slc20a2, Slc22a15, Slc22a4, Slc24a4, Slc25a18, Slc35c1, Slc41a3, Slc46a1, Slc4a4, Slc66a2, Slc6a6, Slc9a3, Slc9a5, Smarcd2, Smg1, Snai1, Sned1, Snrk, Specc1,
Sphk2, Spry3, Srgap2, St3gal2, St8sia2, Stap2, Stk17b, Strn3, Svep1, Sybu, Syne1, Syt12, Syvn1, Tatdn3, Tesmin, Tex261, Them4, Timp4, Tjp2, Tmem109, Tmem145, Tmem154, Tmem234, Tmem41a, Tmem91,
Tnc, Trim3, Triobp, Trpc3, Ttll5, Ttpa, Ubn2, Unk, Vamp7, Vgll2, Vim, Vps37d, Wiz, Wnt3, Wscd2, Zbtb44, Zbtb46, Zfp219, Zfp36l1, Zfp583, Zfp687, Zfp846, Zfpm2, Zic1, Zic2,
Zic4

Down-regulated or lower (300):
Sgsm2, Rps11, Vcp, C17ORF80, Cer1, Atp8b2, Ralbp1, Fam98c, Acsl1, Nol3, Usp29, Nipal3, Gpc1, Bhlhb9, Arvcf, Tdrd7, RPS4Y1, Stmn1, Chrm3, Lrrc7, Ylpm1, Hdac3, Pld3, Psmd1, Rars1,
Cul4b, Amfr, Rap1gds1, Tfcp2, Lta4h, Ap2m1, Chrna7, Sod1, Prkacb, P2ry12, Mns1, Nxph1, Cox19, Ica1l, Ube2n, Mapk11, Matk, Fto, Apc, Slc25a11, Dpysl2, Dnajc24, Atp6v1h, Slc22a17, Fads3,
Actr10, Scarb2, Glyr1, Rps16, Camta1, Pcdh11x, Sik3, Fam50a, Fbxl2, Sntg1, Bin1, Snca, Hectd2, L1cam, KIAA0895, Tceal6, Dynll1, Arpc1a, Resp18, Ntpcr, Tceal9, Asphd2, Nxf1, Cstf2, Cops6,
Slitrk3, Pfdn5, Shoc2, Sdf4, Clptm1, Cspg5, Rab27b, Wdr35, Csnk1e, Eeig1, Stxbp6, Pnma8b, Nme5, Hsph1, Actb, Eif3d, Mest, Gfra1, Tmem59, Galntl6, Uchl1, Flot2, Mmachc, Cbx5, Ankrd46,
Scoc, Keap1, Fxyd6, Nol12, Lrp3, Rasgrf2, Cpsf2, Cacna1h, Pfn2, Fig4, Fau, Actl6b, Eml2, Agpat4, Reep5, Cdh8, Rtn3, Ralyl, Necab2, Stx7, Smyd2, Rps28, Cyp51, Tmem179, Tfpi,
Fsd1, ZNF483, Marcksl1, Cdk9, Ppcdc, Tsr2, Csnk1g2, Dpysl5, Jam3, Rps6, Carhsp1, Caskin2, Ddx39a, Noc3l, Cst3, Ddhd1, TUBA3E, Pak3, Gabrg3, Pink1, Ankrd11, Phf12, Anapc2, Erh, Sumo1,
Eipr1, Bscl2, Rpl7a, Atp6v1a, Pgrmc1, Rps19, Btrc, Rps24, Fbxo3, Evl, Bex3, Slit2, Gtf3c6, Usp11, Ssbp4, Sart3, Rgs4, Cpne6, Snapc1, Robo1, Apc2, Zfp365, Psma7, Rgs17, Gabra3,
Rpl5, Pip4p1, Bend5, Ppia, Tcea2, Wdr6, Ids, Zdbf2, Nrsn1, Rcan2, Zwint, Stx16, Mycbp2, Rcn2, Gtpbp4, Fscn1, Thap4, Uqcrc1, Chd5, Bmpr2, Phax, Rps8, Cd200, Hap1, Rps21,
Rpl23, Paip2, Nop56, HMP19, Gan, Mak, Fdps, Dbnl, Smurf1, Rps23, Carmil3, Amotl1, Trex1, Elp3, Ftsj3, Slc30a9, Dnajc21, Aplp1, Pdlim7, Trp53bp1, Rpl6, Rpl15, Stard4, Blvra, Rpl27a,
Slc25a12, Fam171b, Rhob, Zfp106, Rpl8, Pcyox1, Pam, Esd, Capn7, Rit2, Trerf1, Slc1a1, Col16a1, Pnoc, Arl6ip1, Angel2, Vgf, Tubb2a, Csmd3, Tsen34, Sez6l2, Hk1, Syngr3, Ankrd10, Cmas,
Map6d1, Txndc5, Rpl37a, Begain, Phlpp2, Ly6h, Kctd4, Sec61a2, Dnajc13, Asb7, Oprl1, Pcsk1n, Chga, Akap11, Klhdc8a, Htr2c, Ipo4, Rbm14, Brd8, Ptprn, Kdm4b, Drc3, Cdkn2c, Wdr47, Cox7a2l,
Ptp4a3, Insyn2a, Kif1a, Arf5, Nap1l2, Swi5, Irx3, Cacna2d1, Prmt1, H2az1, Olfm2, Trim63, Ampd2, Enah, S100pbp, Nsfl1c, Tro, Anapc5, Zcchc12, Ttc3, Gnb2, Reps1, Sgsm1, Fbxw2, Zfp366

Gene set: Simple lobule, molecular layer
